Organism: Homo sapiens
Source: Enrichr library PheWeb 2019
Set type: genes mapped to variants associated with a trait
Resource: http://pheweb.sph.umich.edu/

Genes (27):
CHL1, SEMA3A, OLFM3, TENM2, CALN1, POM121, TNS3, SEMA3D, FAM78B, FYN, RAB3C, NSUN5, AC007461.1, CDH7, SGMS1, TMEM114, SEMA3E, ZNF716, RP11-180C1.1, SYN3, FKBP6, SRGAP3, RP1-32I10.10, LRFN2, GAPT,
SMC2, S1PR1

Gene list: Other diseases of respiratory system, NEC
